PMC4687289-12920 2015 159 MOESM4 ESM.xlsx-Up-regualted genes-Unnamed 6
Homo sapiens, Enrichr library Rummagene signatures

Study: PMC4687289
Set type: gene sets mined from supplementary tables of open-access papers
Resource: https://rummagene.com/

Labelled up (67):
UGCG PFKFB2 UPP1 EPAS1 BIRC3 MCL1 IL1A EGFR SOD2 CSF1 ATP6V1B2 EPHA2 MAP3K2 ITGA5 MMP1 ETV5 GNPDA1 GFPT1 DUSP6 SLC7A1 HK2 PMAIP1 ETS1 KDSR SERPINE1
DDIT3 SPRED2 VEGFA IL24 ERN1 CSGALNACT2 JMJD1C TNFRSF12A IL6ST CD22 AOX1 ATP6V1C1 BMP2K JUN SPRED1 ICAM1 SIRT1 SESN2 H3-3A DUSP5 ODC1 GADD45B IL2RG NT5E GADD45A
ATP6V1D ASNS BNIP3 IRS2 FGF2 IL6R ENO2 GLS SAT1 DGKE PRKAB2 CSF2RA H3-5 PHGDH HKDC1 NME7 IGFBP3
